positive regulation of inhibitory synapse assembly (GO:1905704)
Homo sapiens, miEAA, GO Annotations indirect mature

microRNAs (40):
hsa-let-7f-1-3p, hsa-miR-520g-3p, hsa-miR-361-3p, hsa-miR-4301, hsa-miR-548ah-3p, hsa-miR-381-3p, hsa-miR-4286, hsa-miR-25-3p, hsa-miR-3679-3p, hsa-miR-548am-3p, hsa-miR-548d-3p, hsa-miR-548ac, hsa-miR-548z, hsa-miR-335-5p, hsa-miR-548x-3p, hsa-miR-1225-5p, hsa-miR-548aj-3p, hsa-miR-300, hsa-miR-7844-5p, hsa-miR-548aq-3p, hsa-miR-7849-3p, hsa-miR-548bb-3p, hsa-miR-520h, hsa-let-7b-3p, hsa-miR-214-3p,
hsa-miR-5088-5p, hsa-miR-218-5p, hsa-let-7a-3p, hsa-miR-3973, hsa-miR-3662, hsa-miR-548j-3p, hsa-miR-484, hsa-miR-548ae-3p, hsa-miR-5681a, hsa-miR-1-3p, hsa-miR-548h-3p, hsa-miR-4666a-3p, hsa-miR-192-5p, hsa-miR-215-5p, hsa-miR-98-3p
